Organism: Mus musculus
Source: TFLink, small-scale evidence

Targets (3):
- Myf5 (myogenic factor 5): inferred by curator [TRRUST]; PMID 29087512, 21525034
- Myod1 (myogenic differentiation 1): inferred by curator [TRRUST]; PMID 29087512, 21525034
- Pax3 (paired box 3): inferred by curator [TRRUST]; PMID 29087512, 21525034

Transcription factor: Lmo7 (LIM domain only 7)
